GO term: cellular response to heat
Species: Nakaseomyces glabratus CBS 138
Database: Gene Ontology annotations
Description: Any process that results in a change in state or activity of a cell (in terms of movement, secretion, enzyme production, gene expression, etc.) as a result of a heat stimulus, a temperature stimulus above the optimal temperature for that organism.
Identifier: GO:0034605
Synonyms: cellular response to heat stress
Parent terms: is a response to heat; is a cellular response to stress
Child terms with annotated genes: cellular heat acclimation (3)
Aspect: biological process
Evidence codes: IEA electronic annotation; IGI genetic interaction; IMP mutant phenotype

Genes annotated directly (9):
- CAGL0D03168g: acts upstream of or within, IEA
- GSH2 (glutathione synthase): acts upstream of or within, IMP PMID:37105080
- NTH1: acts upstream of or within, IMP PMID:39853120
- SSA3: acts upstream of or within, IEA
- TPS2 (trehalose-phosphatase TPS2): acts upstream of or within, IMP PMID:39853120
- TRR1 (thioredoxin-disulfide reductase TRR1): acts upstream of or within, IGI with CGD:CAL0132754 PMID:37105080
- TRR2 (thioredoxin-disulfide reductase TRR2): acts upstream of or within, IGI with CGD:CAL0126825 PMID:37105080
- TRX2 (thioredoxin TRX2): acts upstream of or within, IMP PMID:37105080
- YDJ1 (type I HSP40 co-chaperone YDJ1): acts upstream of or within, IEA

Further genes annotated to more specific terms (3):
RCN1, CNB1, CNA1
